LRRK1 (leucine rich repeat kinase 1)
Homo sapiens, KEA3, HIPPIE library

Content: binding partners from HIPPIE

Interacting proteins (94):
FAM184A, NEDD4, CDC42EP3, SNX21, LRRK2, ENKUR, RAB29, LMAN1L, S100A8, CKAP2, CPLX3, CBLB, KIAA1217, BCR, ACTN4, BAG2, RSU1, EPHA8, PAK6, FBXL14, DOK3, LYZ, C11orf52, TEC, TCF25,
GNAZ, SPTBN1, CCT2, CWC15, KIF20A, VGF, ASAP1, CIMIP4, LRRK1, STUB1, BAG1, PPM1B, PLK1, CDK5RAP2, PTPN11, BRCA1, PDCD4, BAG3, FOXP1, CHGB, POLR2M, CCL21, ODF2, DNAJA1, SH2D2A,
SHC1, SCEL, BLOC1S5, CD2BP2, GAK, ABL1, SOS2, VAPA, TUBB4B, NUDT16L1, TIRAP, DAPK1, HNRNPK, INPP5D, NEK1, RIMS1, ITCH, CDC37, TRMT112, HSP90AB1, RET, PAK4, DBN1, SOS1, CUL3,
HSPA8, MATK, FGFR2, MTG1, RPLP1, GAB2, GRB2, NAP1L1, FLT4, CLVS1, PAK1, SNX9, GPBP1L1, VGLL4, BAG5, EGFR, FKBP5, ECHS1, INPPL1
